Organism: Homo sapiens
Source: miEAA, NPInter mature

microRNAs (9):
hsa-miR-15b-5p, hsa-miR-16-1-3p, hsa-miR-149-3p, hsa-miR-6504-3p, hsa-miR-503-3p, hsa-miR-424-5p, hsa-miR-3064-3p, hsa-miR-497-3p, hsa-miR-195-3p

microRNA set: MUC1
